Organism: Candida albicans SC5314
Source: Gene Ontology annotations
Aspect: molecular function
Evidence codes: IEA electronic annotation

Genes annotated directly (2):
- CAALFM_C207250CA (uncharacterized protein): enables, IEA
- CDG1 (Cdg1p): enables, IEA

Further genes annotated to more specific terms (5):
CAALFM_C111100WA CAALFM_C206350CA CAALFM_C500800CA CAALFM_CR05440WA HQD2

GO term: oxidoreductase activity, acting on single donors with incorporation of molecular oxygen, incorporation of two atoms of oxygen
Catalysis of an oxidation-reduction (redox) reaction in which hydrogen or electrons are transferred from one donor, and two oxygen atoms is incorporated into a donor.
Identifier: GO:0016702
Parent terms: is a oxidoreductase activity, acting on single donors with incorporation of molecular oxygen; is a dioxygenase activity
Child terms with annotated genes: 3-hydroxyanthranilate 3,4-dioxygenase activity (1); 4-hydroxyphenylpyruvate dioxygenase activity (1); L-tryptophan 2,3-dioxygenase activity (1); acireductone dioxygenase [iron(II)-requiring] activity (1); cysteine dioxygenase activity (1); catechol 1,2-dioxygenase activity (2); indoleamine 2,3-dioxygenase activity (1)
